Gene list: HP_WEAKNESS_OF_FACIAL_MUSCULATURE
Species: Homo sapiens
Database: MSigDB 2026.2.Hs, Human Phenotype Ontology
Description: Weakness of facial musculature. Reduced strength of one or more muscles innervated by the facial nerve (the seventh cranial nerve). [https://orcid.org/0000-0002-0736-9199]
Exact source: HP:0030319

Members (258):
MT-TN, ADSS1, HMGCS1, CLCF1, PIK3CA, COL6A1, STAG2, SBF2, SYNE1, PLXND1, ATP1A2, SH3TC2, DLL4, COX18, HLA-DRB1, MYL2, BCL11A, PEX10, TOR1A, EBF3, DNM2, PEX12, ALG14, PEX26, MT-TE,
CNTNAP1, AMER1, POMT2, STAC3, TTN, BORCS8, OPA1, RYR3, VCP, YARS1, LAMA2, ADCY6, MGME1, NOTCH3, SCN1A, ITPR1, GAN, GSN, BICRA, MYL1, SLC39A14, DNM1L, ACADS, CHD7, CHCHD10,
RRM2B, TRAF7, UBE2T, LARGE1, MEGF10, CADM3, CHRNG, MB, FKRP, TGFB1, SOST, DPAGT1, MYH7, BMS1, DUX4L1, SLC19A3, IRF2BPL, CFL2, CRYAB, NARS2, SLC25A4, CHKB, PEX13, SLC12A6, RRM1,
SHMT2, BAP1, SGCD, MYMK, TPM3, HACD1, TWNK, ADA2, SLC52A3, TREX1, TERT, HOXB1, DES, DNAJB6, NEB, PPIB, YME1L1, FLNC, MTMR14, GDAP1, BIN1, ZC4H2, CTNNB1, SLC18A3, PEX2,
FASTKD2, ITGA7, SCO2, SLC5A7, LRIF1, ANTXR1, NEFL, TFAP2A, JPH1, SURF1, JAG2, MT-TS1, CHRND, CAPN3, COL13A1, COX15, NF2, ITGB4, ANO5, TPM2, ABCA1, SPEG, SLC25A21, TUBB6, LAMB2,
SELENON, GJC2, ADNP, KCNK3, TNFSF11, SNUPN, ANXA11, SIX1, GJA1, CLCN7, AGRN, POLG, SQSTM1, BAG3, DUX4, GMPPB, RILPL1, PUF60, SMARCB1, MTM1, SPTBN4, SMO, MTRFR, ALG2, TUBB3,
KMT2D, TK2, SALL4, PTRH2, TOP3A, PEX16, XPO1, ABCD3, REV3L, SIX5, PEX5, COL6A2, COLQ, MDGA2, MYPN, TCIRG1, CHRNA1, FKTN, PABPN1, CRPPA, CHRNB1, LRP12, DBH, SCO1, NUTM2B-AS1,
ACTN2, PLEC, PEX6, COL12A1, LRP4, TRPV4, PI4KA, PEX19, SRPX2, COX6B1, ANKH, MAP3K20, KLHL40, MUSK, SUFU, SUCLA2, AKT1, SUPT16H, PEX3, MYMX, GLE1, UBA2, FRG1, POMT1, OSTM1,
XRCC2, DCTN1, NFU1, SNX10, NDC1, RNASEH1, TACO1, SEMA3E, UBA1, DOK7, GIPC1, BTNL2, CRLF1, COX10, COL4A1, CNBP, ACTA1, PEX11B, KLHL41, LRP5, NOTCH2NLC, PTDSS1, SYT2, NOD2, TRIM32,
REL, CHRNE, SLC52A2, RYR1, PRRT2, CACNA1A, ITPR3, SLC25A42, GNE, SCN4A, PEX1, EYA1, TNNC2, PEX14, TNNT1, KY, ASAH1, DMPK, KIF1B, HK1, SMCHD1, KBTBD13, ADGRG1, GFPT1, POLG2,
LMOD3, MTMR2, PDGFB, DNMT3B, MPZ, SMARCE1, MSTO1, COX6A2
